Organism: Homo sapiens
Source: Enrichr library Cancer Cell Line Encyclopedia
Set type: genes highly expressed in a cancer cell line relative to other lines
Resource: https://portals.broadinstitute.org/ccle/home

Genes (178):
ACP5, ADCY1, AGAP3, AKR1A1, ANKRD54, APOD, APOLD1, ATOX1, ATP1A1, ATP6V0D2, BAIAP2L2, BCAN, BCAS3, BEST1, BIRC7, C10orf90, C14orf39, CA14, CAPN3, CCDC136, CD300LD-AS1, CDC16, CDK2, CDK5R1, CEACAM1,
CHL1-AS2, CLDN20, CNDP1, CPA2, CPN1, CYGB, CYP27A1, DAAM2, DCT, DIPK1C, DLL3, DOCK9, EMILIN2, ENTHD1, ETNPPL, EYA3, FABP7, FAM167B, FAXC, FMN1, GAPDHS, GJB1, GPM6B, GPR143, GYG2,
H1-9P, HCCAT5, HCG22, HMGB4, HPS4, HTN1, IDI2-AS1, IGSF11, IGSF3, IGSF8, IHO1, IL12RB2, INPP5F, ITGA9, ITGB3, KCNN2, KIAA0930, KLF14, LAMA1, LINC00473, LINC00520, LINC00589, LOC100129960, LOC100505592, LOC100506115,
LOC100507039, LOC100507194, LOC100653010, LOC285000, LOC285401, LOC340357, LOC386597, LOC645591, LRGUK, LRRC4, LURAP1, MAD2L1BP, MAGEB6, MAT1A, MC1R, MEGF10, MFAP3L, MFSD12, MICAL1, MINAR1, MITF, MLANA, MMP17, MMP8, MTMR9LP,
NAA11, NCKAP5L, NRG3, NSG1, NUP50, OCA2, OMG, OPN1SW, OR2K2, PACSIN2, PARD6G, PASD1, PAX3, PLA1A, PLA2G6, PLP1, PLXNC1, PMEL, PPY, PRDM7, PRKG2, PRR9, PRTG, RDH8, RELL1,
RLBP1, ROPN1, RORB, S100B, SAMM50, SCML4, SCUBE2, SDC3, SHC4, SIRPA, SLC16A6, SLC27A3, SLC45A2, SLC5A4, SLCO5A1, SMPD2, SNCA, SOX10, SOX6, SPATS1, SPRING1, ST3GAL6, ST6GALNAC3, ST8SIA1, ST8SIA2,
STGC3, TBC1D16, TBC1D7, TDRD3, TDRD9, TESK2, TIMM50, TMEM163, TMEM229B, TNFRSF14, TRIM51, TRIM63, TRPM1, TRPV2, TTYH2, TYR, UBAP1L, UCN2, VGF, WDR46, XYLB, ZCCHC17, ZFYVE16, ZNF114, ZNF208,
ZNF295-AS1, ZNF689, ZNF697

Gene set: MELHO SKIN
